# PMC8481886-Table 2.xlsx-A subsets-AF MSC HSC MSC

Organism: Homo sapiens
Source: Enrichr library Rummagene transcription factors
Set type: gene sets mined from supplementary tables of open-access papers
Resource: https://rummagene.com/

Genes (187):
HMCN1, PTX3, FAXC, OLFML2A, ZFP14, ZBTB39, PODXL, WFDC1, HECW2, RGS5, VSTM4, GPR37, AFF3, TENM3, DNAH14, BRICD5, FOXL1, KCNT2, LRRC37A3, PFKFB2, GPR153, TNFSF4, FANCM, OLFML2B, NFATC1,
SIX1, BST1, MAGI2, USP20, GRK4, MEF2C, HHIPL1, CLCN5, ZNF347, COXFA4L2, AQP1, HAND2, ZNF790, HSPB7, KMT2D, SLC7A7, KCNH1, PKNOX2, AKR1E2, PITX1, KIF13A, ANKRD13B, ARHGAP42, BTBD9, SYT1,
CXCL6, NALCN, PNPLA3, F2RL2, ATRNL1, MMP23B, NCALD, ZNF665, SHROOM2, CXCL5, PTHLH, MAGOHB, ITGA1, APBA1, CHAC2, CD274, ARSI, ABAT, PPIP5K1, DGKI, HS3ST3B1, SNAI1, CRMP1, MFSD2A, S1PR1,
ADAMTS12, KALRN, IGDCC4, SFRP4, PLEKHA8, MAP6, RNF150, BHMT2, TCEAL7, CPED1, ANKRD1, MGARP, ANXA8, FLT1, MMP16, TTLL11, HES6, ACTRT3, TNRC6C, TMEM200A, NHSL1, FAT4, RAPGEFL1, LMOD1, IGF2BP1,
DMD, HOPX, COL14A1, CCNJ, ADAMTS14, ARHGAP28, TSPAN2, TMA16, CLCN4, HYAL3, PTGER4, WNT2B, MTUS1, HYKK, FMN1, PLXNA2, NAALADL1, NRXN3, PAMR1, CD200, SARM1, MAML3, COLEC12, SHC2, LUM,
PDE4D, AKAP5, ZFP28, EFHD1, TIRAP, SV2A, LRRC37A2, LRRC37A, DISC1, PDCD1LG2, SCUBE3, NRK, CCDC138, MAP3K7CL, DCN, RCAN3, PLEKHA8P1, RORA, ARHGAP31, P4HA3, SLC46A1, MDGA1, ZBTB46, TMEM204, NTM,
GATA6, PDE5A, ALPL, FMO1, PLA2G4C, PTGFR, HTRA3, NPPB, ZNF879, CARD6, RASSF2, SLC16A4, FRY, GLI2, ZNF160, PDPN, SLC8A1, KIF26B, ANXA8L1, NPR3, EID3, SCUBE1, LRRC37B, DCLK2, RNF112,
TRIM62, UFSP1, FCHSD1, EDNRB, SGCD, S1PR3, MICU3, ITGBL1, FGF1, ACTBL2, FAT3, SH3RF3

Study: PMC8481886
